positive regulation of dendritic cell apoptotic process
Mus musculus, Gene Ontology annotations

Any process that activates or increases the frequency, rate or extent of dendritic cell apoptotic process.

Identifier: GO:2000670
Parent terms: is a positive regulation of leukocyte apoptotic process; is a regulation of dendritic cell apoptotic process
Regulates: positively regulates dendritic cell apoptotic process
Aspect: biological process
Evidence codes: IEA electronic annotation; IMP mutant phenotype; ISO sequence orthology

Genes annotated directly (3):
- Jak3 (Janus kinase 3): involved in, IMP PMID:16020505
- Rapgef2 (Rap guanine nucleotide exchange factor (GEF) 2): involved in, IMP PMID:16272156; IEA; ISO
- Lyn (Lyn proto-oncogene, Src family tyrosine kinase): involved in, IMP PMID:16116174
